positive regulation of protein targeting to membrane (GO:0090314)
Mus musculus, miEAA, GO Annotations indirect mature

microRNAs (66):
- mmu-miR-466f-3p
- mmu-miR-10b-5p
- mmu-miR-674-5p
- mmu-miR-122-5p
- mmu-miR-669c-3p
- mmu-miR-466l-5p
- mmu-miR-207
- mmu-miR-692
- mmu-miR-3473d
- mmu-miR-10a-5p
- mmu-miR-129-5p
- mmu-miR-449a-5p
- mmu-miR-3069-5p
- mmu-miR-466d-5p
- mmu-miR-669c-5p
- mmu-miR-148a-3p
- mmu-miR-15a-5p
- mmu-miR-148b-3p
- mmu-miR-3093-5p
- mmu-miR-425-5p
- mmu-miR-342-3p
- mmu-miR-3070-2-3p
- mmu-miR-377-3p
- mmu-miR-340-5p
- mmu-miR-758-3p
- mmu-miR-24-3p
- mmu-miR-449c-5p
- mmu-miR-124-3p
- mmu-miR-181a-5p
- mmu-miR-541-5p
- mmu-miR-743a-3p
- mmu-miR-34b-5p
- mmu-miR-3110-3p
- mmu-miR-34a-5p
- mmu-miR-467f
- mmu-miR-466i-5p
- mmu-miR-301b-3p
- mmu-miR-669n
- mmu-miR-152-3p
- mmu-miR-449b
- mmu-miR-452-5p
- mmu-miR-344f-3p
- mmu-miR-19b-3p
- mmu-miR-9-5p
- mmu-miR-1251-5p
- mmu-miR-743b-3p
- mmu-miR-3473c
- mmu-miR-3070-3p
- mmu-miR-466q
- mmu-miR-1933-3p
- mmu-miR-149-5p
- mmu-miR-362-5p
- mmu-miR-343
- mmu-miR-335-3p
- mmu-miR-223-3p
- mmu-miR-466k
- mmu-miR-297a-5p
- mmu-miR-345-3p
- mmu-miR-33-5p
- mmu-miR-339-5p
- mmu-miR-290a-5p
- mmu-miR-292a-5p
- mmu-miR-706
- mmu-miR-128-3p
- mmu-miR-34c-5p
- mmu-miR-384-3p
